Organism: Homo sapiens
Source: Harmonizome dataset Klijn et al., Nat. Biotechnol., 2015 Cell Line Gene Expression Profiles
Set type: cell line
Association: gene-cell line associations by differential expression of gene across cell lines
Measurement: gene expression by RNA-seq

High expression (672):
TMEM35B, SMIM12, C1orf122, LOC100132272, PNKD, COA6, LOC100133286, LOC653160, CBR1, YRDC, ADGRF3, FAM81A, GDPD3, MANEAL, HKDC1, ABCC2, SDCBP2, PITRM1-AS1, KRTCAP3, ATP2C2, TDG, LOC732360, TNFRSF10A, GPX3, CARD14,
CBR3, FKBP1A-SDCBP2, MXD1, SLC37A1, LETM1, LRRC45, PITRM1, AIRIM, NAMPT, TTLL12, GRAMD1B, HYAL1, SELENOI, SLC7A11-AS1, TRMT10A, NAA20, SERHL, ENTPD3, CYB561D2, MST1R, UBXN8, COASY, PANX2, RABGGTA, CYSRT1,
MTF1, AUP1, SLC22A5, DDRGK1, NCF2, DIS3L, GABPB1, TDP2, SLC7A11, RMDN3, TRIM16, ARPP19, LOC100130547, MYO1E, BRI3BP, PTK6, MIR3176, NMB, S100A14, RRP7A, MCIDAS, ISG20L2, MAST4, ENTPD3-AS1, SLC20A2,
CBR3-AS1, NOLC1, NBEAL2, GSR, GPR157, WDR97, LRP10, TUBA4A, SH2D3A, TLCD1, TNS4, SRXN1, GAK, SLC35C1, SMIM11, SPRYD3, SLC19A1, AIFM2, S100A16, AP1S1, PGD, NRG4, MAP2K1, RPH3AL, FA2H,
RPEL1, HGSNAT, JOSD2, LOC100128653, PIGG, SREK1IP1, TRAPPC12, DGKQ, ANXA2P2, ELAC2, RAET1G, SIK1, TNPO1, SLC16A3, CCDC142, MYO5C, ANKMY1, CLN8, FBXL18, PLEKHA1, MAPK6, AVPI1, NDUFAF1, SLC7A2, DHRS7,
TYSND1, ZNF592, LEO1, TSACC, RIT1, C1orf116, ZNF185, TRIM16L, ASPH, CLN6, FECH, LAMB3, TADA2B, LONRF3, SMOX, MLKL, FASTKD5, CRYBG2, OTUB2, RNF4, OCIAD2, TSPAN1, GCN1, HLCS, HAUS2,
RUSC1, POP7, RGS2, SCO1, IVD, KIAA0319, ATP11A, PAQR5, TCEA2, DOCK5, POLM, GPS2, MPP3, CDC26, RPP25, SNAPC5, MRPL46, WDR81, PAFAH2, PTGES, OSGIN1, ALS2CL, PITX1, LOC100132240, RCC1L,
TGIF2-RAB5IF, SNORD4B, ANKEF1, CLUH, TNFRSF10C, ALG14, HTRA2, GCOM1, HYPK, NECTIN4, MAFK, HACD3, DCTN6, SOX7, BUD23, KIF1C, MRPS11, TMEM102, TMEM184A, PWWP2B, CBX2, SQOR, ABHD4, LITATS1, TIMCC,
RASAL1, CPS1, CLDN7, SMIM5, PTPRU, LMTK2, TMOD3, PSME3, FLAD1, NSUN5, TAS1R3, PPCDC, AP4E1, NOP14-AS1, CCNO, TMEM120B, RAB5IF, NT5C1B, MTFMT, NOC4L, IREB2, TLR6, GNRH2, CAPN15, ABCC1,
THEM4, CAPN2, GARIN5A, RHOF, RDH13, TRIM65, TP53I3, RRP1, GPATCH4, POTEJ, LOC145694, AFG2B, LOC644936, GRPEL1, LOC100132287, POTEI, SLC36A1, DHRS4-AS1, GPR153, ERN2, GCLM, RAB10, SHROOM1, LRP11, TMEM147,
SH2D4A, SNORD17, SULT2B1, EIF5AL1, WASHC2A, VPS33B, PRMT2IP, MKNK1, LETM2, TRIP4, TYMP, TMED3, WDR73, FBXL19-AS1, OVCA2, MCM10, FURIN, TSLIG3A, PPIF, SNORD86, CCT3, MAEA, NUDT19, CDC6, DUS1L,
SNORD42A, TBC1D14, CSNK1E, CEP170B, MFF, HECTD2, BCCIP, VDAC2, ZSCAN31, PKM, MYO19, H3-5, JAKMIP3, HSP90AA4P, MDH2, MLX, SLC12A7, UCK2, SLC25A37, LOC100129931, KLHL25, DDX54, ADAP2, CAMTA2, SMG7-AS1,
SORD, DDX46, NPR3, ABCB6, TALDO1, R3HCC1, NHLRC2, SOWAHC, MIR4658, PITPNM3, G6PD, AQP3, LOC729737, PPP5C, TMTC3, LOC100131691, UGDH, MRPL19, EPN3, SLC16A14, GSK3A, TNFAIP1, MKNK1-AS1, PDE8A, SLC27A4,
NSUN2, DDX56, TIPIN, COMTD1, MAFG, GOLGA3, CRK, DPP8, MZF1, RREB1, AKR1C3, GPAT3, HPS6, IDE, GLOD4, SLC6A6, NOTCH3, CHURC1, OSBP2, NPB, MPDU1, LRFN4, PGAM2, SFN, MTG1,
PINX1, TWNK, UBE2MP1, DUSP4, STRA13, VPS18, ZNF565, JMJD7, TUBGCP2, RPP38-DT, MICALL2, PITPNA, RPUSD1, CCDC51, CLCF1, IMP3, LRRC75A, GTPBP4, MYH14, BAIAP2L1, MIR3936HG, SMG7, CIB1, CLTB, TTC9,
MRM2, MRPL24, PLCD3, SLTM, CIMAP2, YWHAG, ABCA12, ITPR3, ATP13A2, NRDE2, BACE2, UNC93B1, PXN-AS1, ATP2A2, ECHS1, ALDH3A2, ANKRD16, ZC3H12C, MOB3C, NAA38, ZNF710, ANXA1, ASAH2B, FHDC1, DMXL2,
VDAC1, TMEM33, SLK, HOMER2, CLDN12, CDC42SE1, PRKX, TXNRD1, TONSL, LAD1, MYBBP1A, TSR1, FOSL2, GHITM, SGMS1, PLEKHN1, ZDHHC11, GAA, CHUK, DHRS4, SNORD98, CARD6, CDC42BPG, SNORD88C, CHAF1B,
MAN2B2, PAK6, TRAF4, INF2, SNX5, SACK1G, LGALS3BP, SLC35A4, CYB5D1, MYEOV, AP1S3, BLVRB, NUDT12, SEMA3B, STEAP1, ENTREP3, LOC401010, EIF4A3, POLDIP2, ACBD5, TICAM1, DNAAF4, BLTP2, SPECC1, WDR55,
C15orf40, FAM174A, SPATA32, MROH6, MIR632, RBMS2, HNRNPA3P1, ANP32AP1, CLIP1, ABHD15, CHMP7, NUP210L, DNAJC17, LARP1, ACP6, TSPAN7, SLC75A1, COL4A4, MISP, IDH3A, RAB18, ACADVL, RRP1B, MT-ND5, MIR1292,
TCHP, SNX33, PFKP, GNG13, FIS1, ABLIM1, EIF3A, SEC23B, ADAP1, FGFRL1, DIP2A, SCAMP2, GEMIN4, SGPL1, RPAP1, ABCB10, CSNK1G1, IQCE, KLHL17, ETV3, APEH, LOC124685, MTRNR2L2, MIR1181, COMMD4,
TBC1D9B, ZBTB7B, JAG2, OAS1, PIPSL, AARSD1, UBQLN4, TMEM70, EMC10, TP53INP2, HARS2, ACACA, PERM1, ARPIN, PDE4D, FCHO2, MTAP, PCSK6, EMC6, SNRPA1, RAB11A, STN1, RNF167, ANXA11, NCOR2,
TRAPPC14, PA2G4, RNF111, LOC100506469, TXN, DLST, GSTM1, TACC2, HHIPL2, RRM2, CSGALNACT1, RAB25, NOP16, TCIRG1, B4GALT1, RNASEL, LYSMD1, PRMT5, DHX32, ME1, LRFN1, DYNC1I2, MRM1, EPS8L2, SCAF1,
NDUFS2, IDUA, SLC66A1, HDAC4, CLVS1, RDH10, ALDH16A1, LIMCH1, CHAC2, SLC27A5, DNAAF5, RNF224, PCDH12, MT-TP, IDI2, IGSF8, FLNB, VPS53, GGT1, SLC26A1, PEX6, SENP3, CXCL16, RBM47, TAGLN2,
JMJD7-PLA2G4B, ALDH3B1, PITPNM2, TKT, NIPA1, MUC4, VPS25, TBL2, CASP9, TPM3, CGN, GPD2, C2CD2, MTRNR2L1, STX1A, SNORD16, TASP1, NDUFV3, PNN, PCYT2, FDX1, IFRD2, RTEL1, SLC2A9, PRAG1,
EIF4H, PLEK2, DCAF4L1, MRM3, GFUS, PSMC1, SDC1, SYNE4, SLC38A9, FABP6, RAB35, DDX55, NEURL4, ETS2, FBXL13, UBE2Q2P1, SLCO4A1, TMEM11, DDX51, CCDC47, TNFRSF10B, CLPTM1, FAN1, PPM1G, MIR3655,
SLCO4A1-AS1, UBE2G2, CPEB4, LOC284600, RFC2, LOC100131132, PSD3, BDP1, PDCD6IP, RNASEH1, MTND2P28, PTGR1, EIF3B, ZNF770, RAB27B, NNAT, OGDH, ACADSB, LOC654841, ENO4, TGFA, MRPS12, SNORD1C, B3GNT4, FHIP2B,
LOC100288846, ZNF234, ERLIN2, MED11, MKKS, CLPX, PGAM1, SRSF10, ADPGK, C1orf35, INAVA, JKAMP, FTSJ1, ZBTB45, TVP23B, CDC37, TLCD3A, NOC2L, SBDS, SLC5A10, FAM185A, TNK1

Low expression (837):
EFCAB11, CERS5, FOXP3, NUTF2, ZNF266, GPR146, PARP1, CCDC81, ZNF83, KDM3A, PLA2G15, RHEBL1, ING4, LINC00938, ILRUN, C2CD5, NDE1, HIKESHI, ZNF211, CA11, ARL16, ZNF490, ZNF177, NFATC3, RNF5,
ABI2, ZNF559, H2AC11, TEF, CHTF8, ZNF701, ROM1, LOC100506476, PDCD4-AS1, ZNF768, SMARCD1, LOC100506325, HDAC5, ZNF320, ZNF354B, ATP2A1, SLC7A6OS, ZNF416, RANBP10, HSPA13, IFI6, FLOT1, ZNF134, ZNF154, CEP83-DT,
NOTCH4, SPACA6, MRPS14, FBXL12, VN1R1, UNC79, ZNF136, ACRBP, IFT80, HERPUD1, ZNF417, RTBDN, TAF9B, PRKACA, ZNF559-ZNF177, OTUD5, ZNF791, HMGN4, COQ10A, IPO5P1, DNAAF8, ZNF493, KDM4A, SEPTIN4, CUL4B,
ZNF251, CREBRF, MSL2, SP3, STON1, ANKRD13C-DT, CUTA, PAAF1, CCDC22, SUMO1, PEX39, DNAJB13, CDK19, EDC4, PHF21A, LOC143188, SCAF8, SNX31, ATP5PF, ENKD1, ATP6V1G2, DDIT3, ZNF530, LOC100507634, CTRL,
ZNF14, AARS1, CRNDE, ZNF160, CTDSP2, VEGFB, LOC283887, NTAQ1, SRGAP2, ZNF776, MAK, POU5F1, AAMDC, MAP7D3, PPP1R2, KLC4, STX5, PTTG1, DYNLT2B, ACAP2, ADORA2A-AS1, ZNF850, FER1L5, USP11, MEF2B,
ZNF888, KDM4A-AS1, SLC7A6, ZSWIM3, ZNF773, CMC4, GNL1, INPP5B, ZNF100, PLA2G4C, CNPY3, RASA4B, TSNAXIP1, STMN1, ST3GAL3, ZNF713, ZNF578, PMM1, C8orf82, ZNF551, FTCD, CLIC4, RAB41, MEAF6, RETREG2,
ZER1, DNAJC4, GABPA, GUSBP4, BACE1-AS, TIGD7, NRSN2-AS1, PER3, LOC100049716, ISY1, JUND, ZNF155, CHST5, CSRNP2, SNORA72, NHLRC4, ZNF550, MTCP1, ZFP1, BRD3OS, GJC2, MYADM, HOXB7, CAMTA1, TTC21A,
QPCTL, ZNF738, RSF1, GABARAPL2, RENBP, PLEKHA4, MAGED2, UTP4, RCBTB2, ZNF548, CARHSP1, CRY2, TRPT1, NCKAP5L, SLC4A8, RAD21, COPG2, CSTPP1, LOC100506844, ZFAND3, SUCO, LAMP2, TOLLIP-DT, IFT122, NEURL1,
SYT15, H2BC7, MACROD1, HDAC8, ARMC8, ZNF876P, H2BC8, INAFM1, SNX15, DPF2, IFT52, SEPSECS-DT, SIAH1, ATF6B, PPP2R5D, ODF2, COPB1, SAXO4, TSPYL2, ZNF709, SKOR1, KMT2E, FMC1, URB1-DT, GPX4,
RWDD2B, TPSG1, ZBTB22, TRAF3IP2-AS1, LOC100131655, ZNF420, SLC27A1, PRMT7, CBL, TIA1, KCND1, ZNF625-ZNF20, OGT, SAMTOR, C12orf76, ZNF442, HAS3, LOC285819, MYNN, CEP57, ZC3HC1, ZNF20, PIK3CA, ZNF726, CHKB-DT,
LOC643770, USP25, LOC100507577, ORAI2, MAP1LC3B, LINC01003, BCKDK, CFDP1, RASA4, PSKH1, ZNF34, HMGB2, ISY1-RAB43, RXRB, MTMR3, ZBTB12, APOBEC3F, KCTD17, DLX1, CSNK2B, TMEM167B, ZNF695, FERMT3, H2AC17, VPS8,
BSDC1, MED30, NCBP2AS2, BAHCC1, C11orf71, LOC100506679, RASIP1, MEIG1, RAG1, B3GAT3, SCN1B, HS2ST1, ADNP2, RELL2, N4BP2L1, BICRAL, ZSCAN16-AS1, WDR5B, NEK2, ATF2, CEP70, SMIM45, RABGAP1, UBA7, GLB1L,
PSMB10, ZNF358, HINFP, COX8A, PCBP1-AS1, IDH1-AS1, HPRT1, PRCP, MAN1B1-DT, CDC25C, ZNF419, MERTK, MYH11, C12orf57, KMT2E-AS1, ZNF772, RND2, CMTR1, KAT8, DHRS2, ZNF613, DRC2, SWI5, IRX5, H2AZ2,
TRMT10B, STAG2, GRAMD1A, ZNF506, RAB11B, THAP11, IST1, SRGAP2B, CBY3, ZNF223, C11orf68, PRKRA, CNEP1R1, ZNF808, VAC14, GORAB, TADA3, POT1, CAPZA2, PHF1, CUL7, KIRREL2, PSPH, UBFD1, SAXO2,
ODAD1, HCFC1R1, REEP2, HSPBAP1, STEEP1, TMEM121, SCARNA10, NSMCE2, LRRC34, LOC100289097, ASMTL-AS1, GNG7, SRPK2, NDUFA11, TROAP, ZFP90, TFDP2, TMEM39A, KCTD14, MKRN1, BACE1, INSIG1, MKLN1, BOLA2B, ZNF432,
SNAPC2, APOBEC3D, KIF4A, TERF2IP, FHL1, PPP6C, ZNF292, TMEM263, ROCK1P1, UBE2L6, ZNF91, BBLN, PLAC8, DZIP3, ZNF175, CDC5L, ASXL1, C9orf43, ZZZ3, FAF1, MIR3198-2, SYP, TAS2R19, ARMH1, CCDC28A,
CNTNAP1, ATG13, PBX2, ZNF547, MRPL39, AGBL5, ZNF443, DRC12, SNORD103A, YAF2, GRIN2D, ASMTL, LSM7, ARL6IP1, ZNF362, MUTYH, ORMDL1, SENP1, ADGRG4, EID2B, COL11A2, SLC4A9, XRN1, TEKT4P2, ATF3,
FGFR1OP2, CNTRL, OVOL3, C8orf44, DCAKD, HSDL1, DLEU2L, TRAPPC2B, EFHC1, SIGLEC10, SEPHS2, RNY5, RBM4B, PCNP, DSTNP2, FXR1, COP1, FIBP, LOH12CR2, FAM76B, TRERF1, STK11, MEA1, CCDC102B, CCR10,
ZNF318, ZNF563, PUS10, RRAGB, SVBP, LSM8, NDUFB5, NCAPD2, CBX5, UNC13A, ZNF674-AS1, TMEM231, LOC100506354, CLIP2, SPOP, RILPL2, AMZ2P1, WDR83OS, ARL2-SNX15, COMMD7, BRAF, TMEM198, C21orf91, VAMP4, ELK1,
RNF5P1, ZNF140, CIART, ZMYM3, NICN1, CASP2, CIAO2B, INTS4, WEE1, GPRC5B, PRRC2B, DCAF13, LRRC40, TCEA3, ZFTRAF1, GPR19, UQCC2, AIP, COPB2, TMEM258, ZNF182, BMERB1, LINC00663, BFAR, LOC220729,
LCMT1, STXBP3, NUDT21, HPF1, MECP2, LOC100129361, AGPAT1, TCF4, NAIP, HP1BP3, RLF, ZNF674, LOC100289361, TYMSOS, RTN3, C21orf91-OT1, LOC728743, H2AC15, CERCAM, LUC7L2, COXFA4L2, ZNF451, DBP, IFT46, BTN2A2,
TMX3, PEF1, NGFR, PHTF1, CD37, KHDRBS1, RNF7, EPC2, UBE2R2, GOLIM4, PCIF1, CHD6, GSDMD, QPRT, EIF4A2, FCGRT, NAGS, DNM1, MTCL3, OSER1-DT, TOR1A, MDP1, CATSPERD, FAM168A, SARS1,
TRAM2-AS1, CACNB1, KIFAP3, SPATS2, COMMD6, MAGT1, ZNF586, GSDMB, IFNAR2, TMEM160, NRF1, PRR3, IFT57, ACAD11, MOSMO, CCNL1, YARS1, CCDC102A, PGF, AGTPBP1, ZNF614, ATP8B3, SRF, SLC25A42, NIPSNAP3B,
ZKSCAN8, TMPRSS6, HMGN2, DMAC1, VBP1, ZNF799, TRPV4, RNASEH2C, TYMS, SNRPC, NME9, CDKAL1, ZNF212, ZC3H6, FBXL3, FAM89B, POLR3GL, ZNF555, ZSCAN26, GABPB1-IT1, CHKA, PHF13, GLO1, UVRAG, ZNF329,
SMIM7, RIBC1, CKAP5, DUSP19, CD27-AS1, CARMIL2, TAMALIN, NSMCE1, ST3GAL2, NPHP3-ACAD11, LOC100130219, RTTN, SOS2, STMN3, TXNL4A, ARMC2, ADORA2A, ZFAT-AS1, KIF3C, ATRX, CKAP2, CORO1A, LOC100130428, MAGEF1, UXT,
ZNF833P, LINC01144, SYNC, ZNF302, RBM4, BLOC1S5, UBAC2-AS1, DNLZ, FYN, TMEM50A, LOC100507437, MPP1, ZNF615, INHBE, HSF2, PIGC, ADGRA2, SGCE, GCC1, SNHG32, MSANTD4, CREBL2, SLC2A3, TRIM62, DACT3,
FUT2BP, ZNF484, EIF3H, FBXO42, TIPE1, ASTE1, KLHDC2, VWA5B2, TBC1D15, TLK2, RAP2C, CIRSR, SCARF2, PREX1, NRM, MYLK2, DCTN3, ZNF222, MIR4742, FUNDC2, ALKBH7, KCNH3, HIVEP3, PSMD10, LHPP,
ZNF250, GAS5, MEI1, CCDC74A, TUBA1A, SPACDR, VMAC, ZNF688, FBRS, DDX19B, ATP8B2, HAUS8, SMIM29, PABIR2, ZNF44, CENPT, RYK, PSIP1, OPRL1, LOC100506674, DLX2, CRBN, TMEM39B, AGER, ZNF16,
PRRT1, RAB30, SPIN2A, RBL2, C5, PRSS53, SSBP3, HDAC6, P2RX6, KIF2C, GAS5-AS1, KANK3, KRABD4, TCAF2, SNX21, CENPA, NKAP, LOC100507217, CHIC2, USF3, POGLUT1, HMG20B, RWDD3, LOC100506083, LOXL4,
H2BC17, MOSPD2, CGAS, MEX3C, TAF10, C12orf75, MKLN1-AS, LMO4, LOC100506023, CFAP418, ELAVL1, PAX6, WDR83, METTL22, EEF1G, MMGT1, SPAG4, FAM234A, LINC01560, NFYC, LINC00115, KLHL24, RMP64, ZNF844, GLT8D1,
PGAP1, LOC100128416, TBC1D25, SZRD1, EFNB3, RNF38, KDM4D, SEPTIN1, ACTMAP, MBNL2, ORAI3, MBD4, BCL7C, GPSM2, RAD21-AS1, IFT38, PAN3, NDUFA5, NRSN2, ZNF649, ERP44, TXNDC12, CFL1P1, FNBP4, ZNF627,
PDIA4, ZNF585A, KMT5B, LRRC56, LARGE1, APOM, NONO, ARF5, ERI3, TAB2, THAP9-AS1, TTC9C, FAM87B, GCSH, TLCD5, UBXN7, PBXIP1, SGO2, ZNF853, LRP2BP, MED21, NKAPD1, NDC80, CEP120, PKN3,
DTNBP1, TKTL1, EYA3, ELOVL5, ZNF407-AS1, MEN1, ANGPTL6, BGLAP, NPHP1, ZNF639, PIGK, PNRC1, ZNF571, MT1E, LOC100507599, NINL, ING1, SH2B3, RRN3, KAT5, TRPC1, PATL1, CHST14, CEP19, ZNF350,
PLEKHH2, SSC5D, SCPEP1, AGBL2, RNF20, DNAH12, DNAJC22, PHF6, ELP4, SIAH2, ZNF441, STON1-GTF2A1L

Gene set: NCI-H2122
